# Infantile encephalopathy

Organism: Homo sapiens
Source: DisGeNET, all sources
Class: Finding

Score 0.3 or more (1):
- IDH3A (isocitrate dehydrogenase (NAD(+)) 3 catalytic subunit alpha)

Score 0.1 to 0.3 (13):
- GABRA1 (gamma-aminobutyric acid type A receptor subunit alpha1)
- GCDH (glutaryl-CoA dehydrogenase)
- MDH2 (malate dehydrogenase 2)
- STXBP1 (syntaxin binding protein 1)
- TK2 (thymidine kinase 2)
- ZNHIT3 (zinc finger HIT-type containing 3)
- CCDC88A (coiled-coil and HOOK domain protein 88A)
- SLC25A22 (solute carrier family 25 member 22)
- UBA5 (ubiquitin like modifier activating enzyme 5)
- SLC19A3 (solute carrier family 19 member 3)
- TSEN54 (tRNA splicing endonuclease subunit 54)
- D2HGDH (D-2-hydroxyglutarate dehydrogenase)
- NPHP3-ACAD11 (NPHP3-ACAD11 readthrough (NMD candidate))

UMLS: C1856408
